AQP5 (Homo sapiens): relations recorded in MSigDB transcription factor motif sets

AQP5 has its expression controlled by ETS2; FOXJ1; JUN; MYOD1; MYOG; PAX2; PBX1; PITX2; REPIN1; UBP1.